Set: cdk5
Organism: Homo sapiens
Source: Harmonizome dataset GeneRIF Biological Term Annotations
Set type: biological term
Association: gene-biological term associations from literature-supported statements describing functions of genes
Measurement: association by literature curation
cyclin-dependent kinase 5. This gene encodes a proline-directed serine/threonine kinase that is a member of the cyclin-dependent kinase family of proteins. Unlike other members of the family, the protein encoded by this gene does not directly control cell cycle regulation. Instead the protein, which is predominantly expressed at high levels in mammalian postmitotic central nervous system neurons, functions in diverse processes such as synaptic plasticity and neuronal migration through phosphorylation of proteins required for cytoskeletal organization, endocytosis and exocytosis, and apoptosis. In humans, an allelic variant of the gene that results in undetectable levels of the protein has been associated with lethal autosomal recessive lissencephaly-7. Alternative splicing results in multiple transcript variants. [provided by RefSeq, May 2015] (NCBI Entrez Gene Database, 1020)

Genes (57):
- DLC1 (DLC1 Rho GTPase activating protein)
- CSNK2A1 (casein kinase 2 alpha 1)
- CDCA5 (cell division cycle associated 5)
- MAPT (microtubule associated protein tau)
- ARHGEF9 (Cdc42 guanine nucleotide exchange factor 9)
- ATXN2 (ataxin 2)
- CCNG1 (cyclin G1)
- BACE1 (beta-secretase 1)
- TP53 (tumor protein p53)
- NR3C2 (nuclear receptor subfamily 3 group C member 2)
- ATP2A2 (ATPase sarcoplasmic/endoplasmic reticulum Ca2+ transporting 2)
- CDK5R2 (cyclin dependent kinase 5 regulatory subunit 2)
- UCHL1 (ubiquitin C-terminal hydrolase L1)
- CDK5R1 (cyclin dependent kinase 5 regulatory subunit 1)
- RB1 (RB transcriptional corepressor 1)
- AGAP2 (ArfGAP with GTPase domain, ankyrin repeat and PH domain 2)
- DPYSL2 (dihydropyrimidinase like 2)
- VIM (vimentin)
- APP (amyloid beta precursor protein)
- P2RX3 (purinergic receptor P2X 3)
- DRD3 (dopamine receptor D3)
- PLD2 (phospholipase D2)
- NOS3 (nitric oxide synthase 3)
- PPARG (peroxisome proliferator activated receptor gamma)
- CSNK1A1 (casein kinase 1 alpha 1)
- PSMB5 (proteasome 20S subunit beta 5)
- ARHGAP5 (Rho GTPase activating protein 5)
- ASH1L (ASH1 like histone lysine methyltransferase)
- HTT (huntingtin)
- AKT1 (AKT serine/threonine kinase 1)
- CCNB1 (cyclin B1)
- CDK5 (cyclin dependent kinase 5)
- CDK4 (cyclin dependent kinase 4)
- HSPB1 (heat shock protein family B (small) member 1)
- CCND1 (cyclin D1)
- TTBK1 (tau tubulin kinase 1)
- MYC (MYC proto-oncogene, bHLH transcription factor)
- HTRA2 (HtrA serine peptidase 2)
- NES (nestin)
- SRC (SRC proto-oncogene, non-receptor tyrosine kinase)
- GPHN (gephyrin)
- LMTK1 (lemur tail kinase 1)
- PMAIP1 (phorbol-12-myristate-13-acetate-induced protein 1)
- ODF2 (outer dense fiber of sperm tails 2)
- MIR107 (microRNA 107)
- PRKN (parkin RBR E3 ubiquitin protein ligase)
- ABL1 (ABL proto-oncogene 1, non-receptor tyrosine kinase)
- CABLES1 (Cdk5 and Abl enzyme substrate 1)
- CDK2 (cyclin dependent kinase 2)
- CDKAL1 (CDKAL1 threonylcarbamoyladenosine tRNA methylthiotransferase)
- AR (androgen receptor)
- ELAVL1 (ELAV like RNA binding protein 1)
- HRAS (HRas proto-oncogene, GTPase)
- CDK1 (cyclin dependent kinase 1)
- STAT3 (signal transducer and activator of transcription 3)
- CDK5RAP3 (CDK5 regulatory subunit associated protein 3)
- ASPH (aspartate beta-hydroxylase)
